# ZNF880 (zinc finger protein 880)

Organism: Homo sapiens
Source: ChEA3 tissue library, hematopoietic
Content: genes co-expressed with the factor in samples of this tissue

Co-expressed genes (300):
HCAR1, SLC29A4, SRMP1, SLC6A20, PLXDC1, SLC28A2, RP11-100E13.3, HMGB1P39, ZNF101, CA5B, MS4A10, NPFFR1, ADAM29, SHANK2, CHST6, CCDC40, ANKRD16, MOGAT3, POLR2KP1, CTC-563A5.4, AKAP5, RPS29P2, RP11-175P19.2, AARD, MOBP,
FBXO27, FITM2, YWHAQP5, CA14, PLPP2, TACC2, TRIM73, TTYH1, GALR1, PRKN, SACK1F, IQANK1, EPHA10, MDS2, UPK1B, SYNPO2L, AC007327.6, GLB1L3, PNPT1, RP11-286N22.8, SLC25A16, TFAP4, SLC51A, TLCD2, SULT2A1,
PROSER3, P2RX5-TAX1BP3, ZDHHC8BP, RPL7P23, RGS9, RIMS2, LHFPL5, TSLIG3C, SLC1A6, TCF23, RP1-296G17.3, RP11-77H9.1, ZNF382, PDE4C, RABL2B, CH17-39B16.1, AF003529.2, CA5A, UQCRHL, MYL10, FABP5P14, E2F3P2, CIBAR1P2, HFE, CTC-543D15.1,
ZNF774, SSTR2, ABCB5, HES2, PKD1L2, LRRN4CL, ZNF843, HAP1, HAMP, A1BG, MARVELD3, RPS3AP5, RP11-339B9.1, DRAXIN, FRMPD1, PRR27, RP11-51F16.9, USHBP1, RNF207, ATCAY, SEM1P1, SLC24A2, CFAP74, TYRO3, CDHR3,
LL0XNC01-73E8.1, EEF1A1P11, GGT6, PLA2G4D, AC073657.1, RPL29P14, FBLIM1, SLC7A14, BORCS8, ASAP3, CYP20A1, MYH7B, RP13-130D24.1, LRRC36, TSPAN10, CYP3A43, SPATA19, CELA2A, DENND2A, BMPR1A, ATP6AP1L, RP11-175B9.3, KCTD19, COLEC12, CEACAM19,
ZDHHC24, DMC1, PRSS27, TUBB4BP4, SLC25A26, HTR3B, Z97634.3, SAMD5, MTND2P23, RAB36, TMEM130, PUDPP2, DNAJC22, MTND2P17, TMEM68, RP1-278E11.3, TRAPPC11, XKR9, DACT3, PCDHGA8, SLC30A2, NMNAT1, CYP2B7P, HSD17B2, PLA2G4C,
MKRN3, ST8SIA1, KLC3, RPS3AP26, CCDC198, ZBTB8A, MYO15A, SLC47A1, FLG2, POPDC1, TINCR, EEF1A1P13, RPL21P119, ZNF426, ATP6V0D2, ANKS3, BNIP3P28, RP5-961K14.2, ESYT3, CCDC27, FER1L4, BSND, PTGR2, C2orf80, RPL7P9,
DSG3, PIGR, FANCC, ARHGEF4, RP11-15G8.1, GTF2IRD2, SH2D3A, ZNF684, LRRC74B, PRELP, LYPD5, PPP5D1P, KCNJ5, PSPN, AL354828.1, REXO1L1P, RP11-809N15.3, SCN3B, TTC16, RP11-382D8.5, RFTN2, RP11-762H8.2, AC016712.1, ZNF713, CHRNB4,
CHDH, RPL3P2, MTFMT, C2CD4A, P4HA3, TRAJ40, LRRC49, FBXL8, IGHVII-23-1, RP11-290L7.5, MAPT, EEF1A1P9, MRPS17P1, CX3CL1, FER1L5, CYP2B6, ACER1, PDE6B, EID2B, FFAR2, RP11-1016B18.1, RBM22P2, AC073065.3, CA6, CFAP300,
ERN2, RERG, SCTR, AC110926.4, FUT1, HMGN2P46, ZCWPW2, RPL23AP65, IL12RB1, LLPH, KCNK3, SIM2, CLCN2, MGAT4C, DFFB, GHR, LGI1, FBXW10, ZNF626, GSTT4, CFTR, EEF1A1P6, STPG1, IL12B, RP11-820K3.3,
RPL3P7, RPL23AP74, RD3, RAP1GDS1, AC019178.2, ONECUT3, ZIM3, SCIN, GJC1, IYD, GREB1, AGXT, RPL21P39, RP11-354K4.1, SCO1, WDR36, CYP3A137P, AC005042.1, AC006499.9, AC007322.5, AC008622.1, AC008641.1, AC011380.1, AC012363.1, AC016734.1,
AC018902.1, AC022210.1, AC026449.1, AC055866.1, AC069499.1, AC073130.2, AC091304.1, AC098784.1, AC104581.1, AC105009.1, AC126407.1, AL049872.1, AL138751.1, AL158839.1, AL356135.1, AP001888.1, CR759815.1, CR847794.1, CT476828.15, CT476828.7, CT476828.8, CTD-2031P19.4, GU182354.5, GU182358.3, HCG19P
